# Corneal limbal stem cell, Limbal epithelium

Organism: Homo sapiens
Source: CellMarker 2.0
Tissue: Limbal epithelium
Condition: normal

Marker genes (1):
- LGR5 (leucine rich repeat containing G protein-coupled receptor 5): experiment (PMID 22322201)

Cell Ontology: CL:0000034
Papers: Molecular profile of organ culture-stored corneal epithelium: LGR5 is a potential new phenotypic marker of residual human corneal limbal epithelial stem cells. International journal of molecular medicine 2012 (PMID 22322201)
